negative regulation of antigen processing and presentation of peptide antigen via MHC class I
Macaca mulatta, Gene Ontology annotations

Any process that stops, prevents, or reduces the frequency, rate, or extent of antigen processing and presentation of peptide antigen via MHC class I.

Identifier: GO:0002590
Synonyms: down regulation of antigen processing and presentation of peptide antigen via MHC class I; down-regulation of antigen processing and presentation of peptide antigen via MHC class I; downregulation of antigen processing and presentation of peptide antigen via MHC class I; negative regulation of peptide antigen processing and presentation via MHC class I
Parent terms: is a negative regulation of antigen processing and presentation of peptide antigen; is a regulation of antigen processing and presentation of peptide antigen via MHC class I
Regulates: negatively regulates antigen processing and presentation of peptide antigen via MHC class I
Child terms with annotated genes: negative regulation of antigen processing and presentation of endogenous peptide antigen via MHC class I (1)
Aspect: biological process
Evidence codes: IEA electronic annotation

Genes annotated directly (1):
- TAPBPL (TAP binding protein like): involved in, IEA

Further genes annotated to more specific terms (1):
- HFE (homeostatic iron regulator)
